# centrosome separation

Organism: Dictyostelium discoideum
Source: Gene Ontology annotations
Aspect: biological process
Evidence codes: IMP mutant phenotype

The process in which duplicated centrosome components move away from each other. The centriole pair within each centrosome becomes part of a separate microtubule organizing center that nucleates a radial array of microtubules called an aster. The two asters move to opposite sides of the nucleus to form the two poles of the mitotic spindle.

Genes annotated directly (1):
- dicA (cytoplasmic dynein intermediate chain): acts upstream of or within, IMP PMID:10601339

Further genes annotated to more specific terms (1):
nudE

Identifier: GO:0051299
Parent terms: is a cell cycle process; part of centrosome cycle
Child terms with annotated genes: mitotic centrosome separation (1)
